GO term: NMDA selective glutamate receptor complex
Species: Xenopus laevis
Database: Gene Ontology annotations
Description: An assembly of four or five subunits which form a structure with an extracellular N-terminus and a large loop that together form the ligand binding domain. The C-terminus is intracellular. The ionotropic glutamate receptor complex itself acts as a ligand gated ion channel; on binding glutamate, charged ions pass through a channel in the center of the receptor complex. NMDA receptors are composed of assemblies of NR1 subunits (Figure 3) and NR2 subunits, which can be one of four separate gene products (NR2A-D). Expression of both subunits are required to form functional channels. The glutamate binding domain is formed at the junction of NR1 and NR2 subunits. NMDA receptors are permeable to calcium ions as well as being permeable to other ions. Thus NMDA receptor activation leads to a calcium influx into the post-synaptic cells, a signal thought to be crucial for the induction of NMDA-receptor dependent LTP and LTD.
Identifier: GO:0017146
Synonyms: N-methyl-D-aspartate selective glutamate receptor complex; NMDA-selective glutamate receptor
Parent terms: is a ionotropic glutamate receptor complex
Aspect: cellular component
Evidence codes: IDA direct assay; IEA electronic annotation; ISS sequence or structural similarity

Genes annotated directly (2):
- grin1.L (glutamate ionotropic receptor NMDA type subunit 1 L homeolog): part of, IDA PMID:25008524; IDA PMID:26912815; IDA PMID:27062927; IDA PMID:27135925; 3 more
- grin2a.L (glutamate receptor, ionotropic, N-methyl D-aspartate 2A L homeolog): part of, IDA PMID:28232581; ISS; IEA

Genes annotated directly: part of, IEA (5):
grin1.S, grin2a.S, grin2b.L, grin2b.S, grin2c.L
